Gene set: Abnormality of the thorax
Species: Homo sapiens
Database: Enrichr library DisGeNET
Set type: genes associated with a disease
Resource: https://www.disgenet.org

Genes (22):
- COL1A1 (collagen type I alpha 1 chain)
- COL1A2 (collagen type I alpha 2 chain)
- CTSK (cathepsin K)
- CYP21A2 (cytochrome P450 family 21 subfamily A member 2)
- EBP (EBP cholestenol delta-isomerase)
- ERCC2 (ERCC excision repair 2, TFIIH core complex helicase subunit)
- GJA1 (gap junction protein alpha 1)
- GLE1 (GLE1 RNA export mediator)
- GNPTAB (N-acetylglucosamine-1-phosphate transferase subunits alpha and beta)
- KCTD1 (potassium channel tetramerization domain containing 1)
- KLHL40 (kelch like family member 40)
- MAP2K2 (mitogen-activated protein kinase kinase 2)
- MMP2 (matrix metallopeptidase 2)
- NF1 (neurofibromin 1)
- NME1 (NME/NM23 nucleoside diphosphate kinase 1)
- NOTCH3 (notch receptor 3)
- PDGFRB (platelet derived growth factor receptor beta)
- SFRP4 (secreted frizzled related protein 4)
- SIN3A (SIN3 transcription regulator family member A)
- SLC17A5 (solute carrier family 17 member 5)
- VDR (vitamin D receptor)
- WRN (WRN RecQ like helicase)
